Organism: Arabidopsis thaliana
Source: Gene Ontology annotations
Aspect: molecular function
Evidence codes: IEA electronic annotation

Genes annotated directly (3):
- AT3G45940 (Glycosyl hydrolases family 31 protein): enables, IEA
- AT5G11720 (Glycosyl hydrolases family 31 protein): enables, IEA
- XYL1 (alpha-xylosidase 1): enables, IEA

GO term: alpha-D-xyloside xylohydrolase activity
Catalysis of the hydrolysis of terminal, non-reducing alpha-D-xylose residues with release of alpha-D-xylose.
Identifier: GO:0061634
Parent terms: is a hydrolase activity, hydrolyzing O-glycosyl compounds
